degenerative myopia
Danio rerio, Alliance of Genome Resources disease annotations

Excessive axial myopia associated with complications (especially posterior staphyloma and CHOROIDAL NEOVASCULARIZATION) that can lead to BLINDNESS.

Identifier: DOID:11829
Synonyms: degenerative myopias; Pathological Myopia; Pathological Myopias; progressive high (degenerative) myopia; progressive high myopia; Progressive Myopia
Parent terms: is a myopia; is a eye degenerative disease
Evidence codes: IEA electronic annotation

Associated genes (7):
- lrp2a (low density lipoprotein receptor-related protein 2a): implicated via orthology, IEA based on Lrp2 (Mmu)
- lrp2b (low density lipoprotein receptor-related protein 2b): implicated via orthology, IEA based on Lrp2 (Mmu)
- mhc2d8.45b1 (major histocompatibility complex class II d8.45b1): implicated via orthology, IEA based on HLA-DQB1 (Hsa)
- mhc2dab (major histocompatibility complex class II DAB gene): implicated via orthology, IEA based on HLA-DQB1 (Hsa)
- mhc2dbb (major histocompatibility complex class II DBB gene): implicated via orthology, IEA based on HLA-DQB1 (Hsa)
- mhc2dcb (major histocompatibility complex class II DCB gene): implicated via orthology, IEA based on HLA-DQB1 (Hsa)
- mhc2dgb (major histocompatibility complex class II DGB gene): implicated via orthology, IEA based on HLA-DQB1 (Hsa)
